# proteasome assembly

Organism: Homo sapiens
Source: Harmonizome dataset GO Biological Process Annotations 2023
Set type: biological process
Association: gene-biological process associations from curated gene annotations
Measurement: association by literature curation

The aggregation, arrangement and bonding together of a mature, active proteasome complex. (Gene Ontology, GO_0043248)

Genes (9):
- ADRM1 (ADRM1 26S proteasome ubiquitin receptor)
- NT5C3A (5'-nucleotidase, cytosolic IIIA)
- OTUD6B (OTU deubiquitinase 6B)
- PSMD10 (proteasome 26S subunit, non-ATPase 10)
- PSMD11 (proteasome 26S subunit, non-ATPase 11)
- PSMD5 (proteasome 26S subunit, non-ATPase 5)
- PSMD9 (proteasome 26S subunit, non-ATPase 9)
- PSMG1 (proteasome assembly chaperone 1)
- PSMG2 (proteasome assembly chaperone 2)

Link: http://amigo.geneontology.org/amigo/term/GO_0043248
